# Pax6 (paired box 6)

Organism: Mus musculus
Source: UniBind robust binding sites
Method: ChIP-seq peaks with a well-placed motif match, within 1000 bases of a transcription start site; from most of the collection's experiments

Genes with a site, most supported first (1612):
Dst, Eif4e2, Clasp1, Nek7, Rgs2, Pou2f1, Mgst3, Spata45, Utrn, Tspyl1, Mbd3, Timm13, Fbxo7, ENSMUSG00000097692, Phlda1, Snap47, Jmjd4, Natd1, Gps2, ENSMUSG00000055072, Samd14, Mlx, Grb2, Id2, Mark3,
2810029C07Rik, Carmil1, Gm47423, Snx18, ENSMUSG00000114288, ENSMUSG00000115138, Pick1, Gm49486, Josd1, Cdpf1, Senp1, ENSMUSG00000097150, Fmnl3, Nckap5l, Tns2, Sp1, Zfp51, Gm49691, Zfp53, Gm19412, Atf6b, Foxp4, Gpr108, Pkdcc, Dsg2,
Zfp397, Reep2, Poli, Pias2, Gm45871, Cdca5, Zfpl1, Syt7, Tle4, Adra2a, Bend7, Ier5l, Ppp6c, Pdk1, Harbi1, Atg13, Mga, Blvra, Chchd5, Mcts2, Src, Ttpal, Cse1l, Tpd52l2, Abcd3,
Fam110b, Cngb3, Lyrm2, Trmo, Rad23b, Zdhhc21, Tmem69, Zc3h12a, ENSMUSG00000077323, Gm28872, Smpdl3b, Eif4g3, Nom1, Prr14l, Maea, ENSMUSG00000093029, Chic2, Gm35394, Atp5me, ENSMUSG00000118523, Lhfpl7, Cabp1, Ddx54, Rita1, Nupr2,
Eif4h, Limk1, Wipi2, Tcaf1, Hnrnpa2b1, Cbx3, Snca, Alms1, Mbd4, Ift122, Bcl2l13, Gpr19, 2810454H06Rik, Ergic2, 4732416N19Rik, Zbtb45, Pnma8a, Pinlyp, Xrcc1, Spint2, Tead1, ENSMUSG00000085945, Ccp110, Srcap, 1700008J07Rik,
Rnf40, Cfap119, Bet1l, Ric8a, Gm45785, Map2k7, Gm49320, Psd3, Tpm4, Cherp, Trir, ENSMUSG00000110498, Med17, Slc37a4, Gm47232, Fdxacb1, Cfap68, Snupn, Ccpg1, Pierce2, Lca5, Spsb4, Zbtb47, ENSMUSG00000097820, Tspan7,
Tcea1, Maip1, Tyw5, Flacc1, Smarcal1, Ube2f, Cep350, ENSMUSG00000102833, Cacybp, 4933417C20Rik, Gm37634, Scyl3, Alyref2, ENSMUSG00000094668, ENSMUSG00000091993, Kcnh1, 4930405J17Rik, Ncoa7, Rwdd1, ENSMUSG00000046463, Marcks, Gm20597, ENSMUSG00000077090, Zwint, Ggt1,
Mcm3ap, Ybey, ENSMUSG00000112721, Gm15990, Nup37, Parpbp, Ube2n, Dusp6, Gm28592, D630029K05Rik, Gm48435, Gm47972, Smarcc2, Mir8105, Rhbdf1, Mapk9, Trappc2b, Cdkl3, Sh3bp5l, Zfp672, B9d1, ENSMUSG00000060808, Fxr2, Gm12309, Dlg4,
Med11, Slc43a2, Nle1, Kif2b, Recql5, Sap30bp, Septin9, Slc38a10, ENSMUSG00000085636, Slc25a10, ENSMUSG00000086929, Vsnl1, Eapp, Slc25a21, ENSMUSG00000113429, Gm48847, Wdr89, Mir6938, H2ac14-ps, ENSMUSG00000105238, H2bc14, Slc17a4, Fbxw17, Caml, Isca1,
ENSMUSG00000089875, Gm48396, Prxl2c, Cetn3, ENSMUSG00000097793, Gm17750, Zfyve16, Ecd, Fam149b, Ppif, Gnpnat1, Tmem260, Pcdh17, Klhl1, ENSMUSG00000115821, Ndfip2, ENSMUSG00000115146, Mroh2b, Gm50456, Dap, Gm49090, ENSMUSG00000097493, Mcat, Pdzrn4, ENSMUSG00000076258,
Fyttd1, Rubcn, Slc49a4, ENSMUSG00000116945, Gm49662, Boc, Mir3081, Cd47, Mir99ahg, Lix1, Lnpep, Zfp160, 6330415G19Rik, Abca17, Ube2i, Pxt1, Gm22327, Gm50018, ENSMUSG00000106106, Mtcl1, Gm49937, Myl12b, Strn, Mettl4, 2700099C18Rik,
Abhd3, 4930563E18Rik, Klhl14, 4930426D05Rik, Map3k2, Hspa9, Arhgap26, Tnfaip8, Gm50352, B4gat1, Gm50388, Mrpl49, Fau, Slc3a2, ENSMUSG00000098739, Pten, Pyroxd2, 1700001K23Rik, Mir3086, Celf2, Sec16a, 0610009E02Rik, Miga2, ENSMUSG00000085201, Kcnj3,
Dpp4, Kcnh7, Scn1a, Gm13629, ENSMUSG00000084213, ENSMUSG00000084791, Ift70a1, Osbpl6, Arhgap1, Zfp408, Paupar, Pax6, ENSMUSG00000085222, Ccdc9b, Gabpb1, ENSMUSG00000098024, ENSMUSG00000083661, Sox2ot, Mab21l1, Fstl5, ENSMUSG00000106508, Trim46, Slc27a3, Pogz, Anp32e,
Txnip, Casq2, Stpg2, Adgrl2, Gm43573, Zranb2, ENSMUSG00000105834, Coq3, Lingo2, ENSMUSG00000088367, Gm11266, Usp1, Agbl4, Mast2, ENSMUSG00000095676, 9530034E10Rik, Nbl1, Ccnl2, ENSMUSG00000101678, Gtf3c2, Uba6, Tmprss11e, Cxcl2, 2010109A12Rik, Ccni,
Gm26519, ENSMUSG00000081865, Ankle2, ENSMUSG00000104970, LOC118568726, Tctn1, Denr, Vgf, Spdye4b, Rbak, Ccz1, ENSMUSG00000093856, Peg10, Foxp2, Met, Trbv10, Fam13a, Kdm3a, ENSMUSG00000108118, Mitf, Cntn6, Zfand4, Gm44103, Ccdc77, Gm44124,
Cd27, Clec2d, Lockd, Lmo3, Bcat1, Stk38l, ENSMUSG00000063171, Tsen34, Mboat7, Gng8, ENSMUSG00000108807, Ethe1, Zfp575, Fbxo27, Plekhf1, Vrk3, Zfp473, Rlbp1, Gm37829, Folh1, Gm45159, Gm45161, Coa4, Eif3f, Rps13,
Gm44777, Nucb2, Gm44854, Gm45671, Zfp511, Tubgcp2, Ccnd1, Insr, Pnpla6, Spata4, ENSMUSG00000089708, Aadat, Clcn3, ENSMUSG00000045746, Spock3, ENSMUSG00000110514, ENSMUSG00000079033, Rpl18a, ENSMUSG00000110429, Mmaa, ENSMUSG00000097174, Inpp4b, G430095P16Rik, Gm27168, Cyld,
Aktip, Cdh8, A330008L17Rik, Necab2, Zfp1006, ENSMUSG00000090602, Yipf2, Timm29, ENSMUSG00000111275, ENSMUSG00000111511, Tlcd5, Sdhd, Timm8b, Neil1, B930092H01Rik, Cln6, Gm20649, Impg1, Hmgn3, Gm29054, Armc8, Parp3, Rrp9, Traip, Ip6k2,
Itga9, ENSMUSG00000081603, Pwwp3b, St18, Cspp1, Trpa1, Rdh10, Rpl7, ENSMUSG00000100538, Fam135a, Gm37580, Imp4, Vma22, Mrpl30, Mitd1, Il1r1, Pou3f3, ENSMUSG00000060424, Gm20646, Tex30, Myo1b, Spats2l, Ppil3, Nif3l1, Cyp20a1,
ENSMUSG00000089546, 4933417E11Rik, ENSMUSG00000093843, Gpbar1, ENSMUSG00000065055, Kcnj13, Spp2, Arl4c, Dtymk, Ing5, Gm6651, Tsn, Dbi, 3110009E18Rik, Gm37278, Srgap2, Fam72a, Dstyk, Mdm4, Gm29257, Etnk2, Cyb5r1, Ube2t, Elf3, Camsap2,
Zfp281, Platr23, Gm4258, Tor1aip2, Mrps14, Vamp4, Sft2d2, Gm26665, Gm4954, F11r, Gm9765, Kcnj10, Fmn2, Grem2, Drc8, Itpkb, ENSMUSG00000055676, Gm37406, Dusp10, 1700056E22Rik, Eprs1, ENSMUSG00000097261, 9630028B13Rik, Esrrg, Ush2a,
Flvcr1, ENSMUSG00000097845, Utp25, Syne1, Ipcef1, Lats1, Ust, Adgb, Perp, ENSMUSG00000112803, Fyn, Gm16364, Traf3ip2, Slc16a10, Scml4, Gm47377, Rfx6, Nus1, Cep85l, Man1a, Gm16998, Gcc2, Sh3rf3, ENSMUSG00000055958, Mrln,
Slc16a9, Gnaz, Rab36, Pofut2, Gm10941, Cfap410, Ptbp1, E130317F20Rik, Dazap1, Tcf3, Thop1, Dapk3, ENSMUSG00000053603, Hmg20b, Dohh, Smim44, ENSMUSG00000088270, Nr1h4, Tmtc2, Gm15663, Ppp1r12a, Ptprr, ENSMUSG00000112871, Gm9111, Marchf9,
Stat2, Esyt1, Gm29585, Or6c75, Nudcd3, A730071L15Rik, Tmed4, ENSMUSG00000087474, Rars1, Mat2b, Rack1, Gm25296, Gm16170, Rnf130, Tbc1d9b, Rmnd5b, Cfap144, Rai1, Tom1l2, Drc3, Gid4, Atpaf2, Dhrs7b, Specc1, Ubb,
ENSMUSG00000087120, Map2k4, Aloxe3, Polr2a, Zzef1, Cyb5d2, Tsr1, Sgsm2, Mir22hg, ENSMUSG00000109715, Mir3971, Timm22, Ssh2, 5530401A14Rik, Pex12, Bcas3os2, Cltc, Ska2, Prr11, ENSMUSG00000095969, ENSMUSG00000088184, ENSMUSG00000098943, ENSMUSG00000105025, ENSMUSG00000098641, ENSMUSG00000104896,
C030037D09Rik, Dgke, Ankrd40, Slc35b1, Gm29477, Gm11537, Kpnb1, Mrpl45, Psmb3, Grb7, Cdc6, Krt10, Krtap16-1, Eif1, Dnajc7, Nkiras2, Retreg3, Tubg1, Nbr1, Brca1, Dhx8, Gm11585, Tmub2, Mettl2, Kpna2,
Helz, ENSMUSG00000059706, Prkca, ENSMUSG00000085985, ENSMUSG00000085844, Rpl38, Btbd17, Fdxr, Gga3, Mrps7, Smim5, Wbp2, Jmjd6, Mettl23, Cyth1, Mafg, Sf3b6, Ttc32, Mycn, Trib2, ENSMUSG00000097580, Gm48605, Rps7, Gm20208, Cbll1,
Bcap29, Sostdc1, Dock4, Zfp277, Pnpla8, Gm34304, ENSMUSG00000096349, Klhl28, Togaram1, Rps29, ENSMUSG00000099021, ENSMUSG00000105788, ENSMUSG00000106279, Tmx1, Mnat1, Rdh11, Zfp36l1, Ccdc177, Srsf5, Ttc9, Fam161b, Coq6, Acyp1, Zc2hc1c, Cipc,
Sel1l, Kcnk10, Eml5, 4930474N09Rik, Gm48585, Ccdc88c, Gm19554, Degs2, ENSMUSG00000097451, Mir410, Mir369, Mir412, ENSMUSG00000093089, Mir409, Gm15996, Amph, H3c10, ENSMUSG00000105014, H2bc6, ENSMUSG00000080741, Dcdc2a, Prl2a1, ENSMUSG00000114800, Gm47554, Cltb,
Gkap1, Platr25, ENSMUSG00000096098, Fam240b, Zfp65, Rhobtb3, Arrdc3, ENSMUSG00000050334, Mir9-2, ENSMUSG00000102969, Aggf1, Rps18-ps4, Gm34388, Ankra2, Utp15, Mast4, Dimt1, Kif2a, Gm48879, Mcidas, ENSMUSG00000089785, Cdhr18, Top2b, Gm48163, 4930572O13Rik,
Arf4, ENSMUSG00000090861, Tasor, Stimate, Nt5dc2, Ankrd28, Cdhr1, Wdhd1, Socs4, Gm49150, Otx2, Parp2, Rpph1, Gm49342, Pnp, Rnase12, Zfp219, Gm49086, Hnrnpc, Cdh24, Gm17606, Dcaf11, ENSMUSG00000053588, Rcbtb1, Dleu2,
ENSMUSG00000102151, Rnaseh2b, Fam124a, Wdfy2, Mir8098, Mtmr9, Kctd9, Cdca2, Nudt18, Gm48954, Dgkh, ENSMUSG00000115637, Olfm4, Spry2, Gpr180, Sox21, Sox21os1, Gm5089, Amacr, Cdh18, Marchf6, Rpl30, ENSMUSG00000115685, Spag1, Gm34150,
Atp6v1c1, Lrp12, 9330182O14Rik, ENSMUSG00000116498, Gm49241, Chrac1, Gfus, Zfp707, ENSMUSG00000116120, Scrt1, Fbxl6, Slc52a2, Vps28, Kifc2, 1110038F14Rik, Myh9, Pla2g6, Gm24204, Rps19bp1, Gm31369, Rbx1, Tob2, Gm49476, Siral2, Gm49469,
ENSMUSG00000115880, B230214G05Rik, Trabd, 1810021B22Rik, Kif21a, ENSMUSG00000095169, Arid2, Tmem106c, Asic1, Cox14, Gm16537, Espl1, Gm49479, Pfdn5, Pcbp2, Calcoco1, Copz1, Nmral1, Nubp1, Litaf, ENSMUSG00000088543, Txndc11, Snx29, Top3b, Crkl,
Dgcr2, Gm20518, Eif2b5, Vwa5b2, Eif4a2, Mb21d2, Opa1, 9030404E10Rik, ENSMUSG00000097621, Lsg1, Sema5b, Timmdc1, Gm49678, ENSMUSG00000116582, Synj1, Gm49614, Son, Gart, ENSMUSG00000116822, 3300005D01Rik, Gm49632, Sft2d1, 4930506C21Rik, Gm49987, Mrpl18,
Tcp1, Wtap, Dll1, Gm5165, Riok2, Gm53028, ENSMUSG00000093429, Zfp677, Zfp52, Zfp995, Kctd5, ENSMUSG00000095396, Pkd1, Telo2, Mettl26, Luc7l, Itpr3, Mir7214, Armc12, Gm10045, Pim1, Gm26885, Rnf8, ENSMUSG00000098374, ENSMUSG00000117376,
Gm50244, Ndufa7, Rps28, Rgl2, Brd2, Rnf5, Sapcd1, Atp6v1g2, Nfkbil1, H2-Q5, H2-Q6, H2-Q7, Dhx16, Ppp1r11, Polr1has, Polr1h, Cenpq, Mmut, Tnfrsf21, Rcan2, Mymx, Mrpl2, Klc4, Cul7, Satb1,
ENSMUSG00000103753, Yju2, Gm16712, Mpnd, Rfx2, Alkbh7, Khsrp, Nudt12, Wdr43, ENSMUSG00000117637, Ypel5, Ltbp1, Vit, Srsf7, Ttc39d, Thada, Six3, ENSMUSG00000098920, Gm28528, Prkce, Calm2, Gm28676, Msh2, Gm1976, Svil,
Epc1, Thoc1, Riok3, Impact, E430002N23Rik, Nol4, Rmp24, Rprd1a, ENSMUSG00000117473, ENSMUSG00000117502, Gm16344, Wdr36, Epb41l4a, Hbegf, Dcp2, ENSMUSG00000104521, Gramd2b, Slc26a2, Spink13, Gm50354, Gm50353, Zfp532, ENSMUSG00000117992, Spire1, Mc5r,
Tcf4, Mbd1, Ctif, Sall3, ENSMUSG00000118200, Mrpl21, Ighmbp2, Ndufs8, ENSMUSG00000117718, Sptbn2, Ctsf, Ccdc85b, Cfl1, Malat1, Gm37376, Snx15, Atg2a, Men1, Dnajc4, Rtn3, Zbtb3, Asrgl1, ENSMUSG00000024658, ENSMUSG00000117699, ENSMUSG00000053279,
Gm50378, Smarca2, Cdc37l1, Atad1, Ifit2, Rpp30, Noc3l, Blnk, Crtac1, Cutc, Cox15, Scd2, Armh3, 4930505N22Rik, Gbf1, Actr1a, Taf5, Ins1, 1700054A03Rik, Mxi1, Ablim1, Hspa12a, Nmt2, Frmd4a, Upf2,
Mllt10, Gpsm1, Mrps2, Slc27a4, Zdhhc12, Spout1, Tor1b, Pomt1, ENSMUSG00000086216, Swi5, Bbln, Fpgs, Slc2a8, ENSMUSG00000085599, Rc3h2, Golga1, ENSMUSG00000084938, 4930555B11Rik, Acvr1, Upp2, ENSMUSG00000086578, Tank, Gcg, Ttc21b, G6pc2,
Gm13613, Sp5, Erich2, Erich2os, Gad1, Gorasp2, Gm26558, Slc25a12, Dlx1, Dlx1as, Gm28640, Nfe2l2, E030042O20Rik, Fnbp4, Kbtbd4, Ndufs3, Slc39a13, Madd, Ambra1, Tspan18, Gm13889, Elf5, Cstf3, Eif3m, BB218582,
Gpr176, Ivd, ENSMUSG00000084802, Knl1, Rad51, Rmdn3, Gm28042, ENSMUSG00000087458, Jmjd7, Ganc, Ell3, Wdr76, Mfap1a, Spg11, Cep152, Cops2, Galk2, Trpm7, Zc3h6, Gm10762, Ap5s1, Jag1, Flrt3, Insm1, A930019D19Rik,
Cstdc2, Apmap, H13, Pigu, Ergic3, 6430550D23Rik, Rbm39, Ndrg3, Ralgapb, Sys1, Gm14302, Gm20458, Dnttip1, Wfdc3, Ube2c, ENSMUSG00000086453, Elmo2, Prex1, Snai1, Aurka, Cstf1, Gm14616, Adrm1, Dido1, ENSMUSG00000074507,
Gmeb2, Rtel1, Polr3k, 1110015O18Rik, Mir124-2hg, Mecom, ENSMUSG00000085702, Mynn, Pik3ca, Spry1, Gm42922, Gm29230, 4930577N17Rik, Nhlrc3, Proser1, Kcnab1, Mir8120, Shox2, ENSMUSG00000103345, Ppm1l, Gm17895, Trim2, Mrpl24, Mef2d, 1700113A16Rik,
Khdc4, Efna1, Adar, Chtop, Tdrkh, ENSMUSG00000097515, Gm42463, Tars2, Polr3gl, Prkab2, ENSMUSG00000089664, Gm12524, Tmem167b, Cdc14a, Gm43651, Abca4, Neurog2, Alpk1, Gar1, Ostc, Gm43429, Lamtor3, Gm43689, Gm23467, ENSMUSG00000105396,
Lmo4, Selenof, Hs2st1, Gipc2, ENSMUSG00000097293, Srsf11, Lrrc40, Gm43362, Chchd7, Ubxn2b, Gm11819, Wwp1, Mdn1, ENSMUSG00000081592, Fam219a, Dnai1, Vcp, Gne, ENSMUSG00000086211, Tomm5, Plppr1, Fktn, Lpar1, Rgs3, ENSMUSG00000086139,
Kif12, Gm25480, Cdk5rap2, Ttc39b, Cntln, Rraga, Slc24a2, Eqtn, Gm37556, Gm12793, Dnajc6, Pde4b, Ttc22, Scp2, Txndc12, Btf3l4, Dmrta2, ENSMUSG00000085256, Elavl4, Bend5, Rad54l, ENSMUSG00000096280, Tmem53, Gm12898, Zmpste24,
Snip1, 2610028E06Rik, Ago1, Zbtb8a, Bsdc1, Ptp4a2, Epb41, ENSMUSG00000084869, Phactr4, Fam76a, Ahdc1, Arid1a, Ldlrap1, Gm15979, ENSMUSG00000092848, ENSMUSG00000093294, Pla2g2c, Ubxn10, Otud3, Micos10, 4933427I22Rik, ENSMUSG00000085395, Gm16188, Slc2a5, ENSMUSG00000087094,
Gm13091, Espn, ENSMUSG00000098385, Gm13133, Mrpl20, Aurkaip1, Acap3, Pusl1, Ube2j2, Pex1, Rbm48, Steap2, Sema3a, Pmpcb, Psmc2, Dnajc2, Gm16113, ENSMUSG00000086769, Actr3b, Insig1, Gm26608, Tyms, Agbl5, Khk, Slbp,
ENSMUSG00000106834, Gm40289, Tmem33, Gm40314, Gabrb1, ENSMUSG00000105489, Nipal1, Hopx, ENSMUSG00000085858, Rufy3, Mob1b, G3bp2, Stbd1, Shroom3, ENSMUSG00000106263, Gm2861, Prdm8, Gm38413, Enoph1, Hnrnpdl, Arhgap24, 1700016H13Rik, ENSMUSG00000105826, Tgfbr3, Gm42780,
Mmab, Mvk, Git2, ENSMUSG00000094377, ENSMUSG00000096243, Fam216a, Gpn3, Vps33a, Kntc1, Rsrc2, Atp6v0a2, Sbds, Tyw1, Gm43483, Castor2, Gm15627, Mlxipl, Bcl7b, Hip1, Polr2j, Plod3, Znhit1, Srrt, Epo, Gnb2,
ENSMUSG00000090873, Mospd3, ENSMUSG00000105408, Pdgfa, Cox19, Ints1, Mafk, Lfng, Gm43703, ENSMUSG00000097287, Tecpr1, Gm43267, Baiap2l1, Dmrt1i, Gm43625, ENSMUSG00000107164, Wdr95, ENSMUSG00000097321, Pon2, Dlx6os1, ENSMUSG00000098326, ENSMUSG00000108205, ENSMUSG00000106871, Atp6v1f, Lncpint,
Chchd3, D630045J12Rik, Mrps33, Tmem178b, Gm26833, Dennd11, Ssbp1, Rny3, Zfp398, Atp6v0e2, 1700026J14Rik, Osbpl3, Gm44109, ENSMUSG00000089209, Pde1c, Avl9, Gadd45a, E230016M11Rik, Rnf103, Immt, Gm44771, Polr1a, Ptcd3, 0610030E20Rik, ENSMUSG00000072999,
B230319C09Rik, Tia1, Gm44418, Gm44265, Mgll, ENSMUSG00000097730, Eogt, Gm44065, Thumpd3, Gm43868, Setd5, Gt(ROSA)26Sor, Gm44167, Tmcc1, Hnrnpf, Gm43863, Foxj2, Gm26826, Lpcat3, Itfg2, Gm7384, Iapp, C2cd5, Sox5, ENSMUSG00000108148,
ENSMUSG00000095288, Gm43908, Cnot3, ENSMUSG00000085039, Sae1, Tmem160, Calm3, Fbxo46, ENSMUSG00000097266, Tomm40, Lncob1, Zfp94, Rps19, Megf8, Zfp607b, Paf1, Med29, Gm26604, Alkbh6, ENSMUSG00000086631, 1600014C10Rik, ENSMUSG00000108332, Nr1h2, Ap2a1, Nosip,
Prrg2, Sergef, Spty2d1, Gm32031, ENSMUSG00000109203, Dbx1, Mef2a, Arrdc4, Gm7580, Mir9-3hg, Sema4b, Cib1, Gdpgp1, Crtc3, BC048679, ENSMUSG00000108861, Ctxnd1, Zfand6, 2610206C17Rik, ENSMUSG00000109037, Wnt11, Clpb, Anapc15, Lrrc51, Numa1,
Apbb1, Rpl27a, Dennd2b, Tmem9b, 4930431P19Rik, Cyp2r1, Rps15a, Smg1, 4930583K01Rik, Gpr139, 1700025J12Rik, 4933432K03Rik, Dctn5, Palb2, Aqp8, Sbk1, Sh2b1, Tufm, Atxn2l, Gm57854, Setd1a, Sec23ip, Gm44672, ENSMUSG00000110282, Sprn,
Rassf7, Rplp2, Snora52, Ins2, Tssc4, Dhcr7, ENSMUSG00000103394, Arhgef18, Snapc2, Gm7461, Gm6410, Naxd, Gm7600, Mcf2l, Mir9768, Vps36, Ap3m2, ENSMUSG00000054822, Plekha2, ENSMUSG00000110148, Tti2, Snord13, Mak16, Pofut3, Gm8168,
Nrg1, Sgcz, ENSMUSG00000110236, Sorbs2, Lrp2bp, Cfap97, Cenpu, Gpm6a, Gm25661, Zfp963, Lpar2, Ndufa13, Tssk6, Yjefn3, Borcs8, Rfxank, Rex1bd, Kxd1, Pde4c, Ocel1, Cib3, Gm11034, Slc35e1, ENSMUSG00000097000, Tmem184c,
Slc10a7, Rbmxl1, Nfix, Mast1, Cnep1r1, Mt2, Gm45774, Terb1, Matcap1, ENSMUSG00000110611, Nutf2, ENSMUSG00000110586, Slc7a6os, Prmt7, Txnl4b, Dhx38, Exosc6, Gabarapl2, Gm10280, Mon1b, Mphosph6, ENSMUSG00000074065, Mir7687, Banp, Gm27011,
Trappc2l, Galns, Mir6396, Egln1, Gm26759, Ldlr, ENSMUSG00000097155, Ccdc159, Tmem205, Igsf9b, Ntm, Pus3, Chek1, Arhgef12, Atp5mg, ENSMUSG00000111082, ENSMUSG00000094893, ENSMUSG00000111669, Gm47160, 4930550C14Rik, Chrna5, Gm47887, Hmg20a, Peak1, Gm47237,
Man2c1, Man2c1os, Gm34424, Fem1b, Map2k1, Tipin, ENSMUSG00000095738, Clpx, Pdcd7, Ubap1l, Snx1, Ciao2a, Lactb, Gm47169, Mindy2, Gm10642, ENSMUSG00000096160, ENSMUSG00000111774, Snhg5, Pcolce2, Gm16127, Trpc1, Stag1, Msl2, Ephb1,
Amotl2, Gm23034, Ccdc12, Gm42470, Rbms3, ENSMUSG00000097240, Gm39456, Aifm1, Gk, Prps1, Fancb, Mospd2
